# abnormally neoplastic somite

Organism: Xenopus laevis
Source: Xenbase phenotype annotations

Abnormal(ly) neoplastic of somite (Temporary definition).

Genes whose perturbation gives this phenotype (2):
- tp53.L (tumor protein p53 L homeolog): mRNA injection PMID:9368757
- tp53.S (tumor protein p53 S homeolog): mRNA injection PMID:9368757

Identifier: XPO:0115348
